NKX3-2 (Homo sapiens): relations recorded in curated interaction databases

NKX3-2 interacts with DDX39A (BioGRID) [PMID 32393512]; HDAC1 (BioGRID) [PMID 14612411]; POU6F2 (IntAct/BioGRID) [PMID 32296183]; RBBP4 (BioGRID) [PMID 14612411]; RBBP7 (BioGRID) [PMID 14612411]; SIN3A (BioGRID) [PMID 14612411]; SMAD1 (BioGRID) [PMID 14612411]; SMAD4 (BioGRID) [PMID 14612411].